Organism: Mus musculus (genes given as human orthologs)
Source: Harmonizome dataset Allen Brain Atlas Adult Mouse Brain Tissue Gene Expression Profiles
Set type: tissue
Association: gene-tissue associations by differential expression of gene across tissues
Measurement: gene expression by in situ hybridization

High expression (1599):
C18ORF21, MTIF3, IL21R, PSMB9, SIT1, DCAF15, CDKL4, CHRNA10, SMIM20, AAAS, TMEM231, NAALADL1, SMARCA2, OR11A1, GBA2, PRKDC, CCDC68, CD22, LMLN, PCYOX1L, PHRF1, LYSMD1, GMNN, TMPRSS5, ZMAT1,
MRC1, WWC2, ELOVL2, CPNE1, CHST4, RGS6, SUDS3, LRP3, E4F1, HARS1, KAT2B, GNPDA1, KLRG2, IL15RA, ITGAX, UBXN11, AANAT, CLUH, MYH13, ADAD1, NRG2, TAF1B, LSM1, ARPC1B, SIAH1,
MFSD8, ZDHHC6, RHOF, HMGCLL1, CHPF, GUCY2D, CD68, UGT8, ADAMTS3, P2RX3, TSEN54, YWHAZ, PRRG2, CAPN1, ZNF519, XKR9, CERS3, MYO1G, PKD1L3, THEM5, EIF5B, PRSS41, ZNF511, TFRC, MAP3K9,
CSPG4, EHMT2, DAND5, ZNF446, ISG20, ZCCHC2, OOSP2, STPG3, GPR22, SNX13, ASB6, OTUD6B, BABAM2, RAB32, SCFD1, KEL, TRAPPC2L, TM2D1, SGCA, TAS2R1, C5orf63, AGPS, TJAP1, POGLUT1, EIF4B,
TVP23A, BBS7, TNNI1, INSR, SFR1, ARL14EP, PRDM4, NOL7, PLS1, RFC1, TAT, SH3BGRL, TTC9, CCDC185, RRP12, C1QTNF12, MRPL10, MVB12B, ZNF420, NOD1, ASAP2, SLC24A1, GRPEL2, ZAR1, GPR18,
ANAPC1, GSC, RNF168, PFN3, SLC2A6, ASPG, ARL6IP6, ATP23, URB2, DCUN1D4, CPN2, RARRES1, ZBTB41, BTF3L4, PIGO, ATOSB, ADPRM, CENPL, PIP4P2, UNC5B, PDLIM2, SLC4A9, ADH5, TAOK3, TFAP2A,
SLC11A2, RNF223, JAKMIP2, FRMD5, PTK6, DYNLT2B, NKRF, FAM169A, MPLKIP, GFOD2, HIKESHI, BRAT1, FBXO5, NR1H2, NT5DC1, RNF181, EMC6, NARS1, PIK3CG, KPNA7, ARL5B, TBC1D2, FARSA, DIP2B, TPX2,
QTRT2, INKA1, ERAS, TXLNG, MARF1, PPM1K, NFE2L2, MSH2, ADAM9, SULT6B1, TRMT10A, PPP4R1, LRRC3C, BBS2, GALR2, VTA1, GUCD1, SIAH2, MOS, EPC2, TMEM230, MAT1A, CDYL2, JUND, AGFG2,
ACR, SAMD10, MSH4, MRAP2, SEPTIN14, NUAK1, MVB12A, ZNRF2, HTRA3, CBLIF, S100A5, UROS, FFAR4, TCF7L1, ARHGAP35, TPGS1, NHSL1, MIMS1, RSBN1L, C5orf47, FOXI1, XCR1, IL7, RGSL1, SOX13,
RAD52, CLINT1, TUBD1, BCL7B, CSDE1, MIA2, C3, AMN, ANXA10, RIN2, MMP15, ANGPTL2, CYP2R1, TASL, COMMD8, MEPE, HECTD1, CDNF, TNNI3, MARVELD2, TFDP2, NEUROG3, COPS3, ABCG1, CBX1,
RABGEF1, HEXIM2, CCDC121, SGPL1, ZNF444, LOC101928991, PRPF8, DUSP28, TMEM80, CMTM2, COL6A6, SERTAD2, AQP9, GREB1, NSUN2, CUEDC2, NUFIP2, TMED6, PSTK, OAS1, SEC14L4, CYP2U1, BCL9L, ZNF24, PCMTD1,
GRIN1, GPR108, SIAH3, GNE, EHMT1, GADD45GIP1, TMEM273, STBD1, PSAPL1, ATMIN, PLK4, METTL5, TMC3, KLC2, BCAR1, WNT10B, CALU, DEFB116, APOBR, FUT1, EFL1, SNRPB2, ZSCAN22, LRRIQ3, STXBP1,
MIDEAS, RABEPK, BCOR, ARL4C, KLHL21, HPD, LYNX1, MRPS35, CEP192, WDR81, DGAT1, MRPL51, MYBL2, TAS1R1, SLC7A6, IL33R, PIGX, ADRA2C, RGL2, HOXC13, PFKFB3, ERBB2, RUNDC1, TMEM267, TCEAL7,
RNF213, RSL24D1, DHX38, TSC2, IGHMBP2, NUP98, SPATA9, YWHAH, ZNF559-ZNF177, DRC7, PPARGC1B, STAT2, ZNF174, SEC16B, NRF1, BRCC3, CTCF, IL1R2, NINJ1, BCL2A1, OR13G1, BBIP1, HORMAD2, PPP1R3A, FASTK,
STK35, TGM4, CMAS, PAPLN, ILRUN, CCDC198, GPHN, PSMD7, HSD17B7, INIP, TOR1AIP2, CCR5, UBTD1, BATF2, ZBTB1, GJA3, NOXRED1, PINX1, LAMTOR1, S100A4, PDZD7, SDR16C5, PRIMPOL, P2RY10, ZNF8,
LIPE, GINS4, PFN2, TC2N, ACACB, KLHL24, HPN, ARHGEF10L, VAC14, SCRN3, NDUFB10, NDUFA12, C21orf91, PLAAT3, OSM, ERBIN, SEMA4A, SMAD6, OAZ2, PTGR1, RFT1, DHRS3, SETBP1, WDR5B, ZC3HAV1L,
ORC1, ICAM4, FGF21, SPIN4, LOC390937, HS1BP3, NR1H3, AEN, LRPPRC, TOB2, GMFB, SNTB2, RWDD4, DENR, TIMM21, PRAM1, RIOK3, TTI2, CPLANE2, CFAP52, CFAP299, UCKL1, CCDC32, GIP, RNF34,
QRICH2, TCIM, P2RY2, ZSWIM9, TRIM2, TRIM35, NBEAL2, TNK2, UGP2, CALML5, CAMKMT, ZNF592, ARHGAP21, APOBEC4, DPEP3, AGAP1, MME, STX2, MRPS10, TXLNA, MATN3, DLGAP5, RSRC1, MRPL52, SLC35A5,
SELENBP1, GLI2, MOGS, SYNJ2, CDC20, OR2C1, WNT1, LHX4, SLC15A5, CDX2, DYNLT1, UNC50, PTRH1, PFDN2, NDUFB2, HERC6, DDX27, IRX2, SPACA3, IKBKG, ITPR3, DNMT3A, ARB2A, PRDM15, TPP1,
GDPGP1, CDH7, CDCP2, PTRHD1, IL17F, SIPA1L2, CD79B, MYC, LEMD3, FFAR2, OR10V1, ZBTB12, MAP4K4, FLNC, CISD3, UTP6, APOA4, ZIK1, DNAJC27, HOXC10, CBFA2T3, WNT8B, PEX14, OLIG3, FLVCR2,
PSMB3, TMEM218, PTPN21, WDFY4, MFSD6, NKIRAS2, LOC101928220, BORCS8, CLSPN, MOAP1, KIAA2013, SNAP91, NFX1, PAQR3, RAB3A, KRT13, KBTBD3, ZNF707, ZFP90, ATP5IF1, GPT, APOO, IRF2BP1, ROMO1, GRPR,
NR6A1, ITFG2, TUBB4A, ESS2, IRF9, ANKRD49, DSE, SOWAHD, ASIC5, IL12RB1, DDX28, FAM168B, EXO5, KAZALD1, IMMP2L, SLC25A33, DOCK8, ZYX, RAP1GAP2, LIFR, TEX26, NOD2, USP31, LCK, EVX1,
TNFRSF13C, PYGO2, KLHL40, CTHRC1, ZNF212, KHDC4, REEP4, RAB7B, CLCN2, PRKCZ, LCP2, SLC31A2, CTDNEP1, MYBBP1A, B3GNT8, FDXACB1, ITPRIPL1, SLC2A8, FBXW2, SLC6A14, RAB40B, GDAP1L1, KCTD2, GSKIP, TEN1,
MYH14, IFTAP, TAS1R3, HSDL1, SLFN12L, SLC7A1, SULT1B1, RAB22A, DPF2, TMUB1, MTHFS, IKBKB, CYP26B1, MRPS12, ZNF613, RBCK1, ZNF146, SLC44A1, TBPL1, HMX1, XPA, RIN3, LEPROTL1, BDKRB2, TELO2,
AKAP7, HERC4, DNHD1, SHROOM2, FNDC11, NFATC2, JAG2, CRLF2, SLC46A1, DCN, LPCAT2, METTL24, CFAP300, ZBTB25, GABRA2, TMEM42, ANKRD12, TCEANC2, C4orf51, TLR1, TIPRL, STIL, PLCD1, YJU2B, GNB3,
TAP1, ATP6V0E2, LRRC30, BCL2L12, ADAMTS17, ZNF276, TRIM16, POPDC3, SMG9, FEZ2, MRPL11, FTH1, SYT4, ATP9B, ARL14EPL, NUB1, PDILT, LIME1, TRIM60, SLC38A12, CIDEA, TRMT1L, PMS2, INTS14, GPX2,
MAP3K12, SPPL2C, KRT73, RPRD2, ETV3, A4GNT, FDXR, RPS19BP1, ZDHHC20, MBNL3, GSDMD, OSER1, OLFML2B, COPS7B, FBXO46, HOXC6, CSTF1, PSD4, PRSS56, TASP1, CCNA2, KIFC1, HTRA4, UBD, OAZ1,
SLC27A2, ECSIT, RDH14, ARHGEF19, LATS1, ABCF2, NDUFS1, NOP14, STAT1, LSM3, PLA2G4D, TLR7, CIDEC, DCUN1D5, DHRS7, MRPL48, MROH6, CD200R1, PRSS37, NAA10, STRA13, SERTAD1, RNMT, PNCK, TLR2,
COG6, COMMD9, SLC7A2, RADX, GAS1, ABHD6, EDARADD, TBX20, C16orf54, SCARB1, TATDN1, NAXE, ANKRD33, REPS1, ENO1, ZMYM2, G2E3, ITGAE, ABCA3, CYBC1, ADAMTS5, LDLRAP1, KCNJ16, C1QTNF5, ZNF706,
TMEM106A, ARF5, UPF3A, TLL2, EVPL, USP51, C8orf33, CASKIN2, GOLT1A, EFR3B, GRM8, PGAP3, SLC16A6, RCSD1, IQCH, HAPLN1, CNOT11, HAPSTR1, SCRG1, AFDN, PIGA, CD72, NEK5, HSF5, ARHGEF40,
UBE2D2, PDIK1L, PRRG1, NFATC4, ELMO1, PXYLP1, ZNF48, XIRP2, MAGEB5, ALDH3B1, SLC9A1, SLC3A2, ZNF208, RAP1GAP, RALBP1, OMG, LMO2, CIT, SRXN1, TERB2, ABHD17A, NAPG, CEP162, HLA-A, PALS1,
FAT1, ELMOD2, ATP9A, SMARCE1, ZNF771, KCTD15, HSD3B2, TIMM9, FANCE, BFSP1, FBXW8, DUS1L, GHRH, AARS1, SNX8, ANO4, AZIN2, SMO, TOPBP1, BTC, RGS19, GFRA4, THRSP, MSANTD3, KPNA1,
ARRB2, NCOA2, BCL2L15, FBXO24, LRRC32, ACTRT3, TMIE, METTL15, MINAR1, PKN1, UFSP2, SCAPER, METTL14, DOK3, TEK, SLC44A2, ALKBH5, GCGR, PELO, ANKRD9, RIT2, TMCC2, GLTPD2, NUDT21, KDM2B,
HJV, EFCAB7, TLK2, TLR5, TP53BP2, POU3F2, CD70, CCDC175, IL21, MRPS18B, ANKRD11, TMPRSS3, STIM1, ZFYVE9, COL14A1, STX6, CCDC102A, ALG2, UBLCP1, C20orf173, MAP7D1, DOP1B, SEC31A, ACTN2, ZNF711,
SLC19A1, ITGB5, MRPL33, CCNA1, ATP6V1E1, CISD2, B3GNT7, SACK1F, MYORG, UBQLN2, ZBTB48, DYNC1I1, NCCRP1, ZNF502, LOC101929327, NIT2, RFTN1, CAMSAP1, MLXIP, CXCR2, SIGLEC8, CDKN2D, NTNG2, SI, LY75,
HKDC1, GPR157, ODF2L, BSND, VIRMA, BRSK2, NXF1, PALB2, ULK1, B4GALNT2, COL13A1, SYK, LRRC69, AP1AR, EEF2, ERBB3, DAP3, PDPK1, METRNL, FOXF1, CFAP298, PGK2, ADAM32, ACRBP, PPARG,
IFT22, ARHGDIB, PORCN, SLC51A, SAMD15, DEPTOR, AFP, THOP1, ARTN, SYCP2, ZFP69, SLC38A7, RAB2B, PWWP2B, IDUA, C12orf71, RHOA, DET1, ITGB4, TMEM140, GLB1L, NUTF2, ZFAND1, DOK4, MAP1A,
SHLD1, CISD1, MTERF3, REG3G, LIN7B, ATP7B, HGS, GARIN2, FXYD3, LIPT2, CNNM2, ATXN2, C5orf15, TENT4B, TDP2, ANGEL2, GHRL, MEPCE, ZBTB40, RASSF3, TK1, HLCS, MRPL12, BMP6, PEX10,
HFE, SNX20, PAM16, ACOX2, FMR1, AP3S1, MCRIP2, ZFP1, TSPAN17, ARID5B, PMS1, RAD54B, STAT3, ENTPD1, OR52J3, SS18L2, LAMB3, ALS2CL, GALNT12, FBXO27, KCNIP1, CYP4F8, CA1, CCDC47, USP6NL,
NKIRAS1, JCAD, CD151, CCT8L2, C16orf90, USP53, NIT1, RO60, CACNA1S, DBP, SLC5A1, APP, ZGRF1, INSRR, TMEM59L, CC2D1B, ABCA7, LYST, YIF1A, ITPR2, SGCG, RNF38, TRIM38, RAD51D, CPLX1,
ENTPD2, CHRNE, POLI, LILRB3, MAGEA11, DENND2C, CLEC4F, FCAMR, MORF4L1, ATXN7L3, C1orf116, MICAL3, VWA5B1, MTHFD2, KCNH5, CSNK1D, SERPINA6, VPS4A, BICDL1, CTNNAL1, TMEM9B, WRN, PSORS1C2, DPYSL2, RP1,
KATNIP, GLS, TYW2, MORN2, SSU72, KARS1, CTSB, ARL6IP1, LOC728763, CAPN5, USP25, CNGA1, TMEM43, ADGRF4, MEN1, CFAP107, MPND, TAB1, CA3, PILRA, DUSP22, MYO1A, CCDC158, PGP, B4GALNT3,
SMARCC1, GFY, RPS6KL1, FITM2, ARFGEF1, CSN3, ZW10, KPNA4, GALK1, AURKAIP1, TREX2, SIGLEC1, EMILIN3, POM121L2, AGMAT, ZNF2, SPINT4, DLX2, KNOP1, EPS8L3, PAPOLA, GDNF, TCF21, NPHS1, RNF208,
PHOX2B, IL17RB, PROKR2, RPAP1, TSSK3, COL20A1, IGSF9B, LYSMD2, REC8, EID2B, ALG5, HSPB2, ALX4, TSHZ1, EIF3B, MOB2, GPR63, ATF4, PCNP, NDUFB6, CD2BP2, RAB37, ECSCR, ENTR1, ST3GAL3,
BRD8, RGS10, GJD2, FOXP3, PDZK1IP1, INA, LARP4B, CARF, ZC3H8, FABP2, RPS20, SPACA4, SAXO2, MCM5, RPL35A, UMPS, GFAP, TRIM26, CDHR3, GAPDHS, CBX3, CTPS2, DHRS13, TFCP2, CENPF,
NAA15, PLA2G1B, PPP2R5B, SENP1, SECISBP2, PPP1R35, PNPLA1, EPGN, TRARG1, GALNTL5, FAM89B, MFAP1, HOMER3, STAMBPL1, TIMP4, SHISAL2B, RAP1GDS1, VAMP5, TMEM167B, SAMD3, GASK1A, PANX3, BMAL1, VWA2, NEIL2,
SDCBP, TRMT112, ZC3H12A, PCDHB2, LPAR3, SEMA4D, PGAP4, CARMIL2, LRRN4, ARSK, SLC1A1, GNA13, TTLL10, IQSEC3, RBM38, POLM, E2F6, CD302, COX10, RPS4Y1, DRC3, COPRS, ACTR10, MTARC2, RPF1,
MPP1, OSBPL6, OSGEPL1, OSR2, CHSY1, FKBP3, WNT2B, CLPSL2, LIN28A, CCDC181, RWDD3, CCDC8, AMDHD1, ARHGAP23, NSMCE3, SCNM1, STN1, XDH, LAMC3, TMC2, SZT2, SCG3, PNPO, GLUD1, AP1S2,
EHD1, GDF7, SAR1B, CCDC120, PPP2CB, SLC43A3, SLC12A3, IQGAP3, TFB1M, MED24, MYCT1, TRIM72, TAF13, SYNRG, UCN, ZNF235, PPIB, PTPN18, NDUFA8, POC1B, DLX3, MED18, TOP2A, NLRC3, UBE2F,
CATSPER2, RPL18A, PRKAR1A, ZFAND2A, CEP63, VCP, MRPL39, ZNF729, MRPL34, PLXNC1, MRPL22, NR1D1, ABHD11, THAP1, ZNF691, RMP64, QDPR, GPR183, OPA3, CFAP221, ZDHHC11, CER1, MFAP3L, GET3, PRDM2,
NIF3L1, LRG1, MORN5, TRRAP, C1orf56, SLC25A45, MLXIPL, VEGFC, TFPI, RNF19B, HOXA2, PPP1R3B, NMU, PNKD, RTN2, XPO4, TBX21, OR1S1, MRPL20, UBE2R2, TG, OCIAD1, TAF1D, AGAP3, SMIM19,
STK31, FIGNL1, OAS3, DLST, DFFB, MBP, FAM13C, HEPACAM2, NUP62, TXN, IRF6, GIMAP4, ATIC, BRD10, ST3GAL1, SYT13, ASXL2, ADAMTS14, GDF9, ANKRD27, SLC22A15, ABCA5, GBF1, HSPA14, RAD17,
MYLK4, FAM110B, THADA, EBPL, DUSP10, TYSND1, ZNF598, GLYAT, SMC6, COPS9, HAL, GLTP, DBNL, ABCD4, TSC22D4, CD36, ABCB4, ZBTB18, RASSF2, AIF1L, ARHGAP22, TAS2R16, WDR31, SH2D4B, RAB11FIP5,
TTBK2, TGM6, SMOC1, TTLL12, CCL11, SYT3, SMCR8, GK2, CAT, ZNF18, GNAT1, LIG1, ADAMTSL3, MYO1C, NDST4, OR51T1, NFAM1, ADORA3, TM2D2, DPT, HORMAD1, EIF1B, TREH, BRMS1L, HOXB5,
TPP2, IDH3G, BOLA3, HCCS, PABPC5, ARHGEF2, DTWD2, FASN, MGARP, POLR2F, ABHD12, ATP2A2, ADAM21, B9D1, FGF8, GNG7, CBY2, IL12B, MDK, WASHC4, OARD1, MTHFD1L, PLK1, RNF133, TNRC18,
KLHDC2, MED13L, PSMD5, IL27, GABARAP, DOCK6, ABCC5, GLRX3, MIEN1, KLK8, KCNC3, MPDU1, KIF2A, IMP4, GC, SNURF, EIF2B3, LAS1L, SLC12A8, AMFR, IL31RA, TNFRSF21, UBA1, BIRC3, E2F7,
PAK2, RNASEH2B, IL2RG, CAPNS1, PHLDA2, SGCB, CLK2, TALDO1, HOXC11, OR4D5, PIR, SPMIP9, PNPLA2, TYW3, FER, SUB1, DCAF6, KMT5A, SERPINA3, CHAT, MVP, RWDD2A, SLC35G1, FANCI, FBRS,
FAM120B, PLA2G10, MMP13, ACCS, MARCHF11, TMLHE, CEP95, NRG4, B4GALT5, SPATA13, UBE2J1, INSL5, LRRC72, SEPHS1, MATN1, PROSER1, ABT1, SALL2, CYB561A3, NOL3, EMID1, NIPA1, VEPH1, CANT1, ACTA2,
MS4A6A, DNAAF5, PRDX5, FBXO32, NEFH, AGTRAP, PCTP, GGN, PFDN4, NTF4, MAP3K13, MCC, STK10, TMEM52, TGM1, SUGCT, PPM1J, PKP1, DLAT, SLC28A2, DNAJC17, TMA16, PUM3, PHF6, AIRE,
SLC25A12, P2RX5, GLRA4, ST6GALNAC4, CYP2E1, HOXA9, RBP2, SPATA20, PLIN3, SLC9A8, DFFA, CXCL16, EGLN3, INO80D, SPATA18, VWF, CDC25A, CCDC42, DKK4, ICA1, SPNS2, MTF1, ARRDC3, ARL1, DENND5A,
GBA1, BUD23, KIF26B, ATRX, SLC30A10, NFXL1, ARL14, APAF1, KLHDC10, DEGS2, PIK3C3, SCAP, PRSS38, SWSAP1, MAB21L3, PTP4A1, CDAN1, SCNN1G, PDAP1, DBH, KCNH2, MAPKAPK5, GNAT3, ESRRB, SLC37A4,
SLC38A11, L2HGDH, APCS, ZNF394, CRYBB1, RSAD1, CLEC4D, APBA1, RGP1, RAB5B, SLC44A3, GATM, RPL27A, NDC1, EVI2A, INAVA, WNK1, HES7, CREB3L1, EFNA3, SEMA6D, SVIL, ERICH3, ADAT2, EDA2R,
FAM90A1, ADA, SYT15, PIP4P1, GBP7, ITGB1BP2, SMS, KRT76, REN, ARID3A, CYP1A2, SPATA24, RASGRF1, DNAJB4, TRNT1, SLC38A2, MICU3, ACER2, RTF2, ATP5MC1, ISG15, SSTR5, TCF19, IBTK, LYPLA1,
FAM234A, SRPK3, COX16, PRCP, NEU2, GNPDA2, TBC1D23, GBE1, POLH, CD209, SEMA6B, ALMS1, LRRN4CL, EVA1A, EIF3D, MATCAP2, SERPINB1, RNASEH2C, ACKR1, CTR9, LRRC75B, WDR70, CDCA8, CA8

Low expression (39):
MAP4K1, MAST3, LACC1, COQ8A, APPL2, TSNAX, ZNF397, LY6G6C, NDUFS4, SLC38A10, GOLGA2, DCAF13, TIMM29, SYBU, CILK1, CNOT10, KDM4B, NRARP, ATP6V1F, NDEL1, MAF1, RSBN1, PMM2, RTL6, DGKZ,
EVC, ALDH6A1, SETX, C7, IDE, ZFP3, CFAP96, REC114, RAMP2, FNDC8, ZFP28, EXOSC10, UTP15, OTUD4

Gene set: r9 portion of ambiguous motor nucleus (postmigratory)
